Compound: Dibromine
Species: Homo sapiens
Database: DSigDB
Evidence: text mining of abstracts

Genes named with it (5):
- THM (thymoma): PMID 22572118, 20580059, 22687526, 21820695, 23312737, 22036550
- HSD17B4 (hydroxysteroid 17-beta dehydrogenase 4): PMID 22019108, 20095529, 23245540, 22687526, 23764583
- CFB (complement factor B): PMID 23930913, 24256033, 23764475, 23635306, 24568637, 24239260
- PMP2 (peripheral myelin protein 2): PMID 19904565, 24382455, 20351253, 22865255, 20445915, 22895850
- HOXD13 (homeobox D13): PMID 23413926, 21703744, 21423921, 24225586, 20121183, 22417763
